Relations of Homo sapiens H4C5 in MSigDB transcription factor motif sets, through Pathway Commons

H4C5 has its expression controlled by ATF2; ATF3; CREB1; E4F1; JUN.